GO term: peptidyl-lysine monomethylation
Species: Saccharomyces cerevisiae S288C
Database: Gene Ontology annotations
Description: The methylation of peptidyl-lysine to form peptidyl-N6-methyl-L-lysine.
Identifier: GO:0018026
Parent terms: is a peptidyl-lysine methylation
Aspect: biological process
Evidence codes: IDA direct assay; IGI genetic interaction; IMP mutant phenotype

Genes annotated directly (5):
- EFM1 (protein-lysine N-methyltransferase): involved in, IMP (has input TEF1) PMID:20510667; IMP (has input TEF1) PMID:22522802; IMP (has input TEF1) PMID:24517342
- RKM1 (protein-lysine N-methyltransferase): involved in, IMP (has input RPS18A) PMID:22522802; IMP (has input RPS18B) PMID:22522802
- RKM2 (protein-lysine N-methyltransferase): involved in, IDA PMID:17005568
- RKM3 (protein-lysine N-methyltransferase): involved in, IGI with RKM4 (has input RPL42B) PMID:18957409; IGI with RKM4 (has input RPL42A) PMID:18957409; IMP (has input RPL42B) PMID:18957409; IMP (has input RPL42A) PMID:18957409; 2 more
- RKM4 (ribosomal lysine N-methyltransferase): involved in, IGI with RKM3 (has input RPL42B) PMID:18957409; IGI with RKM3 (has input RPL42A) PMID:18957409; IMP (has input RPL42B) PMID:18957409; IMP (has input RPL42A) PMID:18957409; 2 more
